Organism: Mus musculus
Source: Mouse Genome Informatics, Mammalian Phenotype annotations of single-gene genotypes

Genes whose perturbation gives this phenotype (11):
- Arfgef2 (ARF guanine nucleotide exchange factor 2): Arfgef2<tm1Itl>/Arfgef2<tm1Itl> PMID:22956851
- Dcc (DCC netrin 1 receptor): Dcc<tm1Wbg>/Dcc<tm1Wbg> PMID:26858598
- Fkrp (fukutin related protein): Fkrp<tm1Scbr>/? PMID:26306834
- tmm: tmm/tmm PMID:22455839
- Crppa (CDP-L-ribitol pyrophosphorylase A): Crppa<m1Ddg>/Crppa<m1Ddg> PMID:23217742
- Marcks (myristoylated alanine rich protein kinase C substrate): Marcks<tm1Pjb>/Marcks<tm1Pjb> PMID:9184108
- Foxc1 (forkhead box C1): Foxc1<hith>/Foxc1<hith> PMID:17715063
- Ntn5 (netrin 5): Ntn5<tm1.1Rwb>/Ntn5<tm1.1Rwb> PMID:26858598
- Strada (STE20-related kinase adaptor alpha): Strada<em1Pbcr>/Strada<em1Pbcr> PMID:32457579
- B4gat1 (beta-1,4-glucuronyltransferase 1): B4gat1<m1Ddg>/B4gat1<tm1(KOMP)Vlcg> PMID:23217742
- Eml1 (echinoderm microtubule associated protein like 1): Eml1<heco>/? PMID:24859200; Eml1<tm1.2Ics>/Eml1<tm1.2Ics> PMID:31173351; Eml1<tvrm360>/Eml1<tvrm360> PMID:32221352

Further genes annotated to more specific terms (40):
Sema4c, Cdk5r1, Akt3, En1, Wdfy3, Myh10, Rb1, Pafah1b1, Pik3r4, Unc5c, Atf2, Plxnb2, Plxna2, Lyst, Cxcr4, Magoh, Fyn, Apc2, Tor1a, Zfp423, Kcnj6, B4galt2, Kif14, Ctnna2, Reln,
Acp2, Abl1, Hld, Pomk, Pou1f1, Pax6, Atm, Dab1, Ywhaz, Sun1, Rpl27a, Astn1, Rora, Mid1, Adgrg1

Phenotype: ectopic neuron
appearance of a neuron or group of neurons in a region where it is not normally found
Identifier: MP:0011723
Synonyms: neuronal ectopia; neuronal heterotopia
Parent terms: is a abnormal neuron morphology
Child terms with annotated genes: ectopic Purkinje cell (27); ectopic cerebellar granule cells (14); ectopic hippocampus pyramidal cells (8); ectopic cerebral cortex pyramidal cells (1); ectopic dopaminergic neuron (1); ectopic cortical neuron (3)
